Disease: mitral valve stenosis
Species: Homo sapiens
Database: Alliance of Genome Resources disease annotations
Description: A mitral valve disease that is characterized by the narrowing of the orifice of the mitral valve of the heart.
Identifier: DOID:1754
Synonyms: mitral stenoses; mitral stenosis; mitral valve stenoses
Parent terms: is a mitral valve disease
Evidence codes: IEP expression pattern

Associated genes (1):
- IL10 (interleukin 10): marker, IEP PMID:16155388
